thioredoxin-dependent peroxiredoxin activity
Candida albicans SC5314, Gene Ontology annotations

Catalysis of the reaction: [thioredoxin]-dithiol + a hydroperoxide = [thioredoxin]-disulfide + an alcohol + H2O.

Identifier: GO:0140824
Parent terms: is a peroxiredoxin activity
Child terms with annotated genes: thioredoxin peroxidase activity (8)
Aspect: molecular function
Evidence codes: IEA electronic annotation

Genes annotated directly (3):
- TSA1B (Tsa1bp): enables, IEA
- DOT5 (thioredoxin peroxidase): enables, IEA
- TSA1 (thioredoxin peroxidase): enables, IEA

Further genes annotated to more specific terms (5):
AHP1 AHP2 GPX31 PRX1 TRP99
